Organism: Homo sapiens
Source: DSigDB
Evidence: ChEMBL activity

Targets (1):
- DRD1 (dopamine receptor D1): Potency 316.2 nM

Compound: WB-4101
